GO term: siderophore-iron import into cell
Species: Escherichia coli K-12
Database: Gene Ontology annotations
Description: A process in which iron (Fe3+) is solubilized by ferric iron-specific chelators, known as siderophores is imported into the cell by transmembrane transport or endocytosis.
Identifier: GO:0033214
Synonyms: iron assimilation by chelation and transport
Parent terms: is a import into cell; is a siderophore-dependent iron import pathway; is a iron coordination entity transport
Child terms with annotated genes: ferric-enterobactin import into cell (7); ferric-hydroxamate import into cell (5)
Aspect: biological process
Evidence codes: IBA biological aspect of ancestor; IDA direct assay; IEA electronic annotation; IMP mutant phenotype

Genes annotated directly (12):
- cirA (Fe-catecholate outer membrane transporter CirA): involved in, IEA
- fecA (ferric citrate outer membrane transporter): acts upstream of or within, IMP PMID:7729419 | involved in, IBA; IEA
- fecB (ferric citrate ABC transporter periplasmic binding protein): acts upstream of or within, IMP PMID:17660286 | involved in, IBA
- fecC (ferric citrate ABC transporter membrane subunit FecC): acts upstream of or within, IMP PMID:17660286 | involved in, IBA
- fecD (ferric citrate ABC transporter membrane subunit FecD): acts upstream of or within, IMP PMID:17660286 | involved in, IBA
- fepA (ferric enterobactin outer membrane transporter): acts upstream of or within, IMP PMID:2201687
- fes (ferric enterobactin esterase): acts upstream of or within, IMP PMID:4565531
- fhuE (ferric coprogen/ferric rhodotorulic acid outer membrane transporter): involved in, IBA; IEA
- fhuF (ferric-siderophore reductase FhuF): acts upstream of or within, IMP PMID:14756576
- fiu (Fe catecholate outer membrane transporter Fiu): acts upstream of or within, IDA PMID:2139424; IMP PMID:31712312 | involved in, IBA
- nfeF (NADPH-dependent Fe(3(+))-chelate reductase): acts upstream of or within, IMP PMID:22098718
- pqqU (pyrroloquinoline quinone outer membrane transporter): involved in, IEA

Genes annotated directly: involved in, IBA (4):
- fepD (ferric enterobactin ABC transporter membrane subunit FebD)
- fepG (ferric enterobactin ABC transporter membrane subunit FepG)
- fhuA (ferrichrome outer membrane transporter/phage receptor)
- fhuB (Fe(3(+)) hydroxamate ABC transporter membrane subunit)

Complexes and other annotated entities (5):
- Ferric-catecholate outer membrane transporter complex: involved in, IEA
- Ferric-citrate outer membrane transporter complex: involved in, IEA
- Ferric-coprogen outer membrane transporter complex: involved in, IEA
- fiu outer membrane transporter complex: involved in, IEA
- Uncharacterized yncD-DHBS outer membrane transporter complex: involved in, IEA

Further genes annotated to more specific terms (7):
exbB, fecE, fhuD, fepE, fhuC, fepC, fepB
